Organism: Caenorhabditis elegans
Source: Gene Ontology annotations
Aspect: cellular component
Evidence codes: IDA direct assay

Genes annotated directly (7):
- bet-1 (Bromodomain-containing protein bet-1): located in, IDA PMID:20181741
- csr-1 (Piwi domain-containing protein): located in, IDA PMID:19804758
- drh-3 (Helicase ATP-binding domain-containing protein): located in, IDA PMID:19804758
- ego-1 (RNA-directed RNA polymerase): located in, IDA PMID:19804758
- ekl-1 (Tudor domain-containing protein): located in, IDA PMID:19804758
- gei-17 (E3 SUMO-protein ligase gei-17): located in, IDA PMID:25475837
- sep-1 (Separin homolog sep-1): located in, IDA PMID:20116245

GO term: metaphase plate
The intracellular plane, located halfway between the poles of the spindle, where chromosomes align during metaphase of mitotic or meiotic nuclear division.
Identifier: GO:0070090
Parent terms: is a intracellular anatomical structure
